Organism: Caenorhabditis elegans
Source: WormCat

Genes (9):
gbf-1 agef-1 arl-1 arf-5 arf-1 warf-1 mon-2 praf-3 arf-6

Category: Trafficking: ER/Golgi: ARF
